PMC5789355 F1
Homo sapiens, Enrichr library PFOCR Pathways 2023

Study: PMC5789355
Set type: genes read from a pathway figure of a published paper
Resource: https://pfocr.wikipathways.org/

Genes (12):
SGK1, PDK1, MTOR, MLST8, DEPTOR, RHEB, RICTOR, CAD, TSC2, PTEN, TSC1, STAT3
